# establishment of mitotic spindle orientation

Organism: Arabidopsis thaliana
Source: Gene Ontology annotations
Aspect: biological process
Evidence codes: IBA biological aspect of ancestor; IGI genetic interaction

A cell cycle process that sets the alignment of mitotic spindle relative to other cellular structures.

Genes annotated directly (3):
- TRM6 (serine-rich adhesin for platelets-like protein): acts upstream of or within, IGI with TRM7, AT5G26010 PMID:28408602
- TRM7 (GPI-anchored adhesin-like protein): acts upstream of or within, IGI with TRM6, TRM8 PMID:28408602
- TRM8 (GPI-anchored adhesin-like protein): acts upstream of or within, IGI with TRM6, TRM7 PMID:28408602

Genes annotated directly: involved in, IBA (4):
- AT3G21660 (UBX domain-containing protein)
- PUX3 (UBA/UBX domain protein)
- PUX4 (plant UBX domain containing protein 4)
- PUX5 (serine/threonine protein phosphatase 2A 55 kDa regulatory subunit B prime gamma)

Identifier: GO:0000132
Synonyms: establishment of spindle orientation involved in mitotic cell cycle; mitotic spindle orientation; orienting of mitotic spindle
Parent terms: is a establishment of mitotic spindle localization; is a establishment of spindle orientation
